# carnitine biosynthetic process

Organism: Sus scrofa
Source: Gene Ontology annotations
Aspect: biological process
Evidence codes: IBA biological aspect of ancestor; IEA electronic annotation

The chemical reactions and pathways resulting in the formation of carnitine (hydroxy-trimethyl aminobutyric acid), a compound that participates in the transfer of acyl groups across the inner mitochondrial membrane.

Genes annotated directly (5):
- ACADM (acyl-CoA dehydrogenase medium chain): involved in, IEA
- ALDH9A1 (aldehyde dehydrogenase 9 family member A1): involved in, IBA; IEA
- BBOX1 (gamma-butyrobetaine hydroxylase 1): involved in, IEA; IBA
- SLC25A45 (solute carrier family 25 member 45): involved in, IEA
- TMLHE (trimethyllysine hydroxylase, epsilon): involved in, IEA; IBA

Identifier: GO:0045329
Synonyms: carnitine anabolism; carnitine biosynthesis; carnitine formation; carnitine synthesis; vitamin Bt biosynthesis; vitamin Bt biosynthetic process
Parent terms: is a amino-acid betaine biosynthetic process; is a carnitine metabolic process
